# CAMK2D (calcium/calmodulin dependent protein kinase II delta)

Organism: Homo sapiens
Source: KEA3, The Kinase Library library
Content: substrates predicted from peptide-array kinase motifs

Predicted substrates (727):
ARHGAP29, TRAPPC8, TCEA1, UBE2L6, ETFA, SPIRE1, KCNK5, RETREG3, AKAP12, KIF1C, SLF2, PTPN3, TBC1D30, ARHGEF17, ARHGEF26, ZC3H18, SMTNL2, AHNAK, MYCT1, BRAF, CPPED1, CTF1, YLPM1, MINDY4, PARP1,
ZFC3H1, TRIP6, TAOK2, TRPM7, CBARP, DHX29, PLCL1, KIAA1614, ALOX5, PPP1R15A, ARHGAP22, CACNA1C, MAST4, MKNK1, PREX1, CHRM3, GRAMD2B, RHBDF1, SPTBN4, PTPN7, BPTF, FRS2, DOCK1, HK2, PIK3R5,
ALDOA, ATOSB, PCNX3, SHANK1, SPECC1, PRRC2C, USP36, TICAM2, SUPT20H, PTPRN2, PALLD, MYO1E, NSMF, LSP1, PLK4, MTFR1, CWC22, THOC2, PLEKHG4B, GTF2I, NFATC4, AKAP6, MTUS2, MAPT, ADCY6,
GPBP1L1, GALNT5, MVB12A, PTPN22, UNC13B, EPS8L1, GLI1, MPP1, PFKFB3, ANKRD34B, FOXO3, CDC25C, BLTP3A, MXRA5, XRCC6, ITSN1, PLPBP, RPS6KA2, PFKL, DHX34, BRIX1, TCAP, PPP1R9B, GAS2L1, BLM,
DENND5A, RABEP1, THSD1, PHLPP2, USP6NL, MTMR7, PDE1B, ACIN1, STON2, ZBTB11, PRKAG3, CHD2, NCOA7, PRP4K, ZC3H13, PRUNE1, DIXDC1, DOCK8, PLEKHG4, TRERF1, ZBTB21, MAD1L1, NCOA3, SEC16A, TJP2,
INTS1, LSR, BOD1L1, RPH3A, FRMD4B, NLRC4, CARD11, WWTR1, PRPF38B, DISP2, HIVEP1, MEX3A, DCP1B, MTSS2, KIAA1549L, SEMA6A, NOSIP, IFNAR1, CLVS2, SASH1, PRICKLE2, PRRC2B, PTGER4, VPS13D, PPIG,
AKAP8, KMT2D, PLEKHA5, LRFN1, SBNO1, WDR37, USPL1, KIF24, UBE2O, SPRED2, CAMKK2, APC, ALDH5A1, ABTB3, RBBP8NL, HSPB6, BMP2K, KRT19, SHC3, E2F3, TIPE2, DFFA, NTHL1, ALDH7A1, SLC9A3,
ZNG1E, FRMD8, CCDC61, ARHGEF16, CTNND2, WNK2, REPS2, CHAF1A, PROSER2, DMWD, CKM, SNRK, CHD4, IQSEC1, LATS1, N4BP3, CRY1, ARVCF, GANAB, RPS6KA1, RASAL3, RPL13, KANK2, PARD3B, R3HDM1,
LYST, STIMATE-MUSTN1, GLIS2, POLR3C, RRAD, SOWAHA, CEP72, MAST2, LXN, SAMD4A, VCPIP1, SNTA1, SMC5, ETS2, NELFA, CLK1, RPL27A, HERC4, RECQL4, GRIP1, HSPB1, CORO7, PLN, MYBL1, REPS1,
CPS1, HIVEP2, MYH14, GIGYF1, SART1, TRAPPC14, ABL2, FOXO4, PLD1, MAP4K1, BRCA1, CACNB4, CD163L1, MAP3K5, RAP1GAP, SGO2, PPP1R13L, WARS1, DAB2IP, SRRM1, NDRG2, TMEM200A, ARHGAP18, PKP4, ATG16L2,
ATP2B1, DAP3, CACNA1H, TMEM115, AGAP2, PALM2AKAP2, ZNF385B, ZC3H12C, BCL9L, DENND1C, KNSTRN, KHDRBS1, TEX2, BLTP1, HID1, SRCAP, ZNF318, CNOT12, PHF3, TJP3, CAMKK1, HTT, PRKAR2B, PLCH2, DENND2C,
RC3H2, MLXIPL, RALBP1, CEP170, IFT140, LAD1, IRX5, SLC25A23, SSTR1, RCC1, ULK1, ENAH, TMX1, CSPP1, GPSM1, ITPRID2, SYNE2, UGP2, CFTR, MATR3, RAPGEF6, MYO1C, EHBP1, SSH3, PNPLA7,
DIDO1, ZNG1F, ANLN, APBA2, MARCHF7, KMT2C, TVP23B, FRMD4A, SASH3, SUGP2, HOMER3, SATB1, LCK, ARHGAP21, ALPK2, SPR, RABGEF1, HMOX1, TTC3, HEPACAM, SUFU, STBD1, SYTL5, KCNQ1, UTP18,
DSP, OSBPL5, TRAF6, RIN2, SAXO6, RASA4, FAM117B, DOT1L, UBE2J1, RIMS1, ARHGAP11A, STARD13, UBE4B, PAPOLG, NOP2, MS4A1, RPL22L1, AARSD1, LMO7, CCSAP, FKBP15, GRIA1, COPS6, MIDEAS, MLXIP,
HECW2, ETS1, PARD3, DLC1, FGD1, E2F1, ETHE1, JPH3, TICRR, CHD1, NUDC, CCNT1, NHERF1, STIMATE, PTPN21, LRFN4, SKIC2, MGRN1, SRGAP2, DOK1, CCDC69, FGD6, AKAP11, STRIP2, TMEM131,
PPP4R4, MYO5A, RAB44, SIPA1L1, DMD, ANKRD27, EIF3A, XXYLT1, SLC43A1, RIF1, GIT1, PRRT4, PPP2R3A, BCORL1, ESYT1, STARD8, NFIX, MEX3C, PPP4R1, GAB2, ATG2B, DHCR7, MECP2, NAV2, LARP7,
POGZ, FHIP1B, CLK4, HIVEP3, RALGAPA1, TMEM230, PLEKHA1, PCDH7, WDR33, RNF213, XIRP1, TFAP2A, LIFR, SH3BP2, GJD2, RAPH1, MAP3K7, REPIN1, ALDOC, SCML4, ESCO2, EXOC2, PIGR, AMPD2, PEX1,
GPR75-ASB3, ARHGEF18, ZC3H3, SIPA1, SPEG, TMC5, TNFRSF11A, VGLL4, PDE4D, PCIF1, TNS1, USP24, LIMD1, PLEC, ZNF267, IRX2, DACH1, LMOD1, ARAP3, AKAP13, USP8, ZMYM4, APBA1, R3HDM2, NAB1,
RPRD2, ARHGAP39, HSF1, ANK3, MIIP, CGNL1, TNS2, IRAG1, ALDH1A1, ARHGAP9, MACF1, SYNRG, ISYNA1, THRAP3, ATF7-NPFF, INO80, CEP112, CEP170B, KRT18, SPN, BCAS3, MICAL3, PLA2G4A, PPM1H, LAT2,
PCYOX1, TBC1D7, GPSM2, USP40, RMDN3, NELFE, DENND4C, PGM1, MYBPC3, BRD8, DENND5B, NUP85, ANKRD34A, TROAP, DENND2B, PROB1, ARHGAP23, COBLL1, CEP250, DRD3, PHF8, ELFN1, PCGF6, RTKN, DGUOK,
PIP5K1A, SRSF10, MTCL1, CCDC88A, SACK1G, ERBIN, ORAI1, ELF4, IRS1, PTPN12, INPP5E, TBC1D1, CEP78, BCLAF3, EEIG2, JPT1, OBSCN, SHROOM3, BEGAIN, FBP1, SPATA31G1, PDZD2, KLC4, TACC2, SLC39A6,
HCN1, LEMD2, GIT2, MVD, CEP295, PTGFRN, PWP1, KIDINS220, TBC1D4, EFNB3, ALDH1A3, SFPQ, FTSJ3, GSK3A, PACS2, RTN4, RASAL2, BCAS1, SRRM2, PROX1, MAP2K4, TPH2, CDC25B, HSPA4L, RAB11FIP2,
SNX33, PHKA2, NKD2, XIRP2, LSM1, TRAK2, ZNF202, FGFR4, ADAM15, DST, IFT54, INPP5D, SCEL, PHF2, ATF7, SHROOM2, OXR1, FOXO1, PEX5L, LRRC7, VIPR1, RSF1, CENPU, LPCAT2, ANKRD33B,
TASOR2, RALA, BCLAF1, NUMB, UVRAG, LASP1, ANKS1A, GLCCI1, SAMD9, OSBPL3, ZSCAN29, CTDP1, AQP2, RNF169, ATP8A2, NUMBL, SYN1, AKAP9, NCOR1, UHRF1, GRK1, SVIL, STK11IP, FOXM1, SHANK3,
LRRC41, SH2D3A, BAZ1B, MAP3K3, PLEKHG3, MAP3K8, RET, RUBCN, RASA4B, MTMR1, NBN, BAIAP2, SAMD4B, TNS3, RIPOR3, SALL3, EHBP1L1, GRIN2B, YAP1, ASH1L, NADK, HCFC2, NHSL1, KCNMA1, LATS2,
MBP, EPRS1, CMYA5, MTUS1, SDCBP, RASD1, IL1RAP, WNK3, TOM1, NAV3, DMXL1, ANO1, CACNB2, ZDHHC5, EGFR, ZFYVE26, SMG5, NEDD4, ITGB4, RUNDC3A, NHSL3, TASOR, TBC1D25, CD2AP, NAV1,
EVL, GIGYF2, LIMCH1, TRRAP, ILDR2, IQSEC2, ZNF395, E2F7, RMI1, PITPNM1, NCKAP5L, EIF4B, HSD17B11, BCL7A, NFATC3, AMOTL2, PBRM1, ZNF148, GRIN2A, TOP3A, ASB3, PITPNM2, DOCK7, IRF3, DSN1,
MTMR4, ANKRD11, RPS6KA5, TTN, ZNF831, EIF5B, MISP, TOP2B, TNRC6B, TP63, PAG1, PITPNM3, PRRG4, SETD1B, MCM8, CENPA, RNF20, ZBED4, NSUN5, ELFN2, DENND4A, EPS8L2, FBXO41, THUMPD1, SCRIB,
PARN, ZFP64, ERBB3, FARP2, ZNF592, SPEN, RASD2, PCNX1, ERRFI1, AGO2, RBM28, UNK, RHBDF2, PEA15, MCF2L, OPRM1, HMBOX1, MYO18A, ZGPAT, RBM17, DVL2, GPBP1, SHROOM4, ARHGEF2, UBR5,
PFKP, SIK3
